microRNA set: negative regulation of cell cycle G1/S phase transition
Species: Homo sapiens
Database: miEAA, miRPathDB GO Biological process mature

microRNAs (95):
hsa-let-7a-3p hsa-miR-1-5p hsa-miR-103a-3p hsa-miR-106a-5p hsa-miR-106b-5p hsa-miR-10b-5p hsa-miR-1207-5p hsa-miR-124-3p hsa-miR-125a-5p hsa-miR-125b-5p hsa-miR-126-3p hsa-miR-130a-3p hsa-miR-130b-3p hsa-miR-141-3p hsa-miR-145-5p hsa-miR-148a-3p hsa-miR-152-3p hsa-miR-155-3p hsa-miR-155-5p hsa-miR-15a-5p hsa-miR-15b-5p hsa-miR-17-5p hsa-miR-182-5p hsa-miR-185-5p hsa-miR-18a-5p
hsa-miR-191-5p hsa-miR-193b-3p hsa-miR-195-5p hsa-miR-19a-3p hsa-miR-19b-3p hsa-miR-200a-3p hsa-miR-200b-3p hsa-miR-200c-3p hsa-miR-203a-5p hsa-miR-205-5p hsa-miR-206 hsa-miR-20a-5p hsa-miR-20b-5p hsa-miR-21-5p hsa-miR-212-3p hsa-miR-214-3p hsa-miR-221-3p hsa-miR-223-3p hsa-miR-23b-3p hsa-miR-24-3p hsa-miR-25-3p hsa-miR-26a-5p hsa-miR-26b-5p hsa-miR-27a-3p hsa-miR-29a-3p
hsa-miR-29b-3p hsa-miR-29c-3p hsa-miR-300 hsa-miR-301b-3p hsa-miR-30a-5p hsa-miR-30b-5p hsa-miR-32-5p hsa-miR-328-5p hsa-miR-34a-3p hsa-miR-34a-5p hsa-miR-34b-5p hsa-miR-34c-5p hsa-miR-363-3p hsa-miR-3659 hsa-miR-367-3p hsa-miR-376c-3p hsa-miR-381-3p hsa-miR-429 hsa-miR-4447 hsa-miR-4472 hsa-miR-449a hsa-miR-451a hsa-miR-454-3p hsa-miR-4763-3p hsa-miR-486-3p
hsa-miR-492 hsa-miR-494-3p hsa-miR-497-5p hsa-miR-5003-5p hsa-miR-518c-3p hsa-miR-519a-3p hsa-miR-519c-3p hsa-miR-519d-3p hsa-miR-572 hsa-miR-574-3p hsa-miR-663a hsa-miR-6740-5p hsa-miR-6798-5p hsa-miR-708-5p hsa-miR-92a-3p hsa-miR-92b-3p hsa-miR-93-5p hsa-miR-935 hsa-miR-95-3p hsa-miR-98-5p
